Organism: Homo sapiens
Source: Harmonizome dataset COMPARTMENTS Text-mining Protein Localization Evidence Scores
Set type: cellular component
Association: protein-cellular component associations from automated text-mining of biomedical literature
Measurement: association by text-mining

Genes (17):
- PIGP (phosphatidylinositol glycan anchor biosynthesis class P)
- CA4 (carbonic anhydrase 4)
- GAS1 (growth arrest specific 1)
- CA6 (carbonic anhydrase 6)
- LEMD3 (LEM domain containing 3)
- CA12 (carbonic anhydrase 12)
- TREH (trehalase)
- CA9 (carbonic anhydrase 9)
- CFTR (CF transmembrane conductance regulator)
- PTCH1 (patched 1)
- SERPINH1 (serpin family H member 1)
- CA2 (carbonic anhydrase 2)
- FYN (FYN proto-oncogene, Src family tyrosine kinase)
- LPL (lipoprotein lipase)
- KNG1 (kininogen 1)
- NCAM1 (neural cell adhesion molecule 1)
- ACE (angiotensin I converting enzyme)

Gene set: anchored component of plasma membrane
The component of the plasma membrane consisting of the gene products that are tethered to the membrane only by a covalently attached anchor, such as a lipid group, that is embedded in the membrane. Gene products with peptide sequences that are embedded in the membrane are excluded from this grouping. (Gene Ontology, GO_0046658)
